Leucine-rich repeat neuronal protein 1 (LINGO1)
Therapeutic Target Database, clinical trial target

Gene: LINGO1
Synonyms: Leucinerich repeat neuronal protein 6A; Leucinerich repeat and immunoglobulinlike domaincontaining nogo receptorinteracting protein 1; Leucinerich repeat and immunoglobulin domaincontaining protein 1; LINGO1
Class: Immunoglobulin
Function: Functional component of the Nogo receptor signaling complex (RTN4R/NGFR) in RhoA activation responsible for some inhibition of axonal regeneration by myelin-associated factors. Is also an important negative regulator of oligodentrocyte differentiation and axonal myelination. Acts in conjunction with RTN4 and RTN4R in regulating neuronal precursor cell motility during cortical development. {ECO:0000250}.

Drugs by highest clinical status
Phase 2: BIIB 033
